Transcription factor: SMAD9 (SMAD family member 9)
Species: Homo sapiens
Database: ChEA3 tissue library, liver
Content: genes co-expressed with the factor in samples of this tissue

Co-expressed genes (300):
DZIP1, GPR161, ARHGAP31, ARHGEF10, KCTD12, NAALAD2, RAB23, ARHGDIG, DNAAF9, RP11-722G7.1, COLEC12, CEP170, AKT3, SPOCK1, RBMS3, PTPN13, ADAMTS7, SAMD8, SH3GLB1, PCDH10, ADAMTS12, ADGRL4, EPHA4, CRYBG3, TCF15,
SHROOM4, POPDC1, PROCR, MCAM, SASH1, PTX3, DYNC2H1, RUNX1T1, COL13A1, TUB, LIN28A, BEND5, ELAPOR2, EFEMP1, SNAPC3, TRPC4, LAMB1, POGLUT3, DPYSL4, TRPC1, CDH5, DIXDC1, PLXNA2, SLC37A3, TEK,
TNPO1, ZDBF2, PLEKHA8, PODXL, PLAT, ADGRB3, MYO5A, NLGN1, LAMC1, LL0XNC01-240C2.1, BMPR1A, SMURF2, DDHD2, EOGT, BMPR2, SERPINH1, CLIC4, MARCKS, RP11-382A20.3, ECSCR, TMSB15B, SLC2A3, ZNF286A, DNAJC18, CCDC81,
SNX6, HACD1, MTMR9, MAP1B, HS2ST1, VEGFC, TPM4, RPS3AP5, RBMS2, BMX, TUBB6, SWAP70, CACNA2D1, SERPINE1, CLEC14A, SLC4A7, KLHL4, YEATS2, CAVIN1, PFKP, ACVRL1, NRP2, COL4A1, CAMSAP2, ZFYVE9,
NXN, MMRN2, LATS2, BNC1, GNG12, SNTB2, RSPO3, LRRC8C, HACE1, HSPG2, ADAMTS19, VIM, COL8A1, PIK3C2A, PNMA2, MGARP, FAM124A, HOMER1, USP13, RP11-57K17.1, WDFY1, FAM117B, CDH11, ESM1, PCDHGB7,
TMEM240, TLCD5, HTR1B, POFUT4, MYCT1, PARVA, CCNA1, RPL12P12, HHIP, ADAM17, EEF1B2P3, DBN1, PRDM6, LUZP1, EFNB3, SPRED1, ITGA11, CLDN11, RBM44, LAMA4, SLIT2, GALNT1, FAM199X, FRMPD4, TXNDC5,
GPR176, EPB41L3, AC108448.2, FZD4, LRCH2, SGTB, MYH10, ZNF644, CUL4B, SPIRE1, ARHGAP29, BTNL2, SRPX, DPYSL2, ARSJ, TIPE3, STC2, PTPRG, SEC23A, CNN3, MYO9A, RASSF8, CD93, SLC35E4, ANKRD50,
APELA, POLR3F, FKBP14, GEMIN8P4, LIFR, PTPN5, FGD5, FERMT2, PREX2, PITX3, KCNK13, SCUBE3, GLG1, TCEAL7, CRIM1, DCLK1, BTBD8, DDX20, CSRNP2, DHH, ITGA5, CTBP2P8, BBX, ANGPT2, XRN2,
CERK, PTPN14, DENND5A, UBTD2, THBS1, SPART, HHIPL1, CCN2, BNC2, AC006195.2, ARMCX2, GJA1, GNB4, SLC7A11, OR2BH1P, FEZ2, SEPTIN2, APPL1, PPM1F, PHACTR2, SYDE2, TIE1, ADAM12, KCNAB1, DDX50,
H2BW2, CEP85L, EPHA8, AFAP1L1, RHOJ, ARHGAP24, HNRNPA1P63, CCDC190, R3HDM2P1, SACS, ABL1, FOCAD, MAP2K4P1, SPATS2, GJC1, GPR135, GPR173, PRKD1, IGKV1OR-3, NCS1, SERBP1P1, BBS9, CALCRL, FAM180A, RP4-706A16.3,
NBEA, UBA6, RP11-700P18.2, RAI14, PTPN1, MTHFD1L, ZNF355P, AFAP1, WDR35, PRCP, RP11-434H6.2, NYAP1, PFN2, HIF1A, GALNT8, SPSB4, DNAH8, RP11-460B17.1, PCDH7, HSPB1P2, ARL6, MID1, RP11-63K6.4, CAV1, RP11-146F11.2,
SCN7A, AXL, CNTNAP1, ZDHHC21, AC006026.1, U51561.1, SVEP1, WDR47, AP000349.1, AP000349.2, DDR2, RP11-603K19.1, RPL39P34, NUDCD1, AGPAT4, RP11-419N10.5, OR7E2P, AMOT, ACTR1A, ZNF521, CCDC160, UHRF2, NLRP7, NDRG4, KIF3C
